intrinsic component of golgi membrane
Homo sapiens, Harmonizome dataset GO Cellular Component Annotations 2015

The component of the Golgi membrane consisting of gene products and protein complexes that have some covalently attached part (e.g. peptide sequence or GPI anchor), which spans or is embedded in one or both leaflets of the membrane. (Gene Ontology, GO_0031228)

Link: http://amigo.geneontology.org/amigo/term/GO:0031228
Set type: cellular component

Genes (48):
STEAP2, ST3GAL5, ST8SIA5, CHST12, CHST4, ACER3, PCSK7, UBIAD1, ST3GAL1, ST8SIA1, TBC1D20, MAN1C1, LFNG, SYS1, A4GALT, ST6GAL1, LARGE1, QSOX1, ENTPD4, ST8SIA6, GFY, GALNT2, SGMS2, CHST5, ST3GAL4,
SLC39A13, RFNG, ZDHHC9, ST6GALNAC2, GOLGA7, CSGALNACT1, CSGALNACT2, B4GALNT1, ST8SIA3, ST3GAL6, ACER2, RER1, CHST2, B4GALNT2, ST8SIA2, BET1L, ST8SIA4, TEX261, ST3GAL3, B3GNT1, ST3GAL2, SGMS1, MFNG
